Organism: Homo sapiens
Source: Harmonizome dataset DISEASES Text-mining Gene-Disease Association Evidence Scores
Set type: disease
Association: gene-disease associations from automated text-mining of biomedical literature
Measurement: association by text-mining

Genes (1643):
TNFSF13B APOH COL3A1 CRP CD4 TRIM21 IRF5 SNRNP70 FBN1 CD79A ACVR1 C4A TNF HGD RO60 TLR7 TLR9 TNXB TNXA CYCS COL1A2 STAT4 IL6 COL5A1 TRIAP1
FCGR2A CR1 CD40LG CENPB TGFB1 FCGR2B HLA-DRB1 PTPN22 CD19 BLK ALB C3 BANK1 TOP1 IL1B IFNA1 F3 COL5A2 IL2 IL10 H2AC20 H2AC18 H2AC19 TNFRSF1B FOXP3
FN1 ICAM1 CTLA4 CCN2 CCL2 PRTN3 VWF TNFAIP3 HSPG2 CD40 TREX1 COL1A1 PDCD1 IL2RA F2 SELE CDR1 B4GALT7 HLA-C MMP1 VCAM1 CD68 ANXA5 MRAP IL4
ACE TNIP1 SNRPD1 PLOD1 FCGR3B TNFSF4 CD80 C1S POMC PHB2 SNRPA IL17A MPO FAM167A C1R HLA-A CD22 THBD MMP3 CD86 CD69 EDN1 DNASE1 IL1RN CD27
ITGAM CFP PRL CD34 PXK FBLL1 IL1A PHRF1 HMGB1 HLA-DRB4 HLA-DQB3 ZNF469 CD70 F8 TGFBR1 CD5 GIT2 ADAMTS13 IL31RA SLC39A13 CXCL10 PROS1 HNRNPDL HLA-DQA1 ALPP
IL18 HNRNPC ALPL BMAL2 ALPG EDNRA FASLG PLG FCRL3 FCGR3A B2M C5AR1 CENPS TLR4 TNFRSF13C IRF7 TIMP1 PTPN12 COMP PTPRD BMP4 SYK IL21 CENPC SP100
DCN CALR HLA-B HLA-DRB5 WDFY4 COL7A1 NT5C MX1 CD247 TSHR TGFBR2 MEFV C1QB CXCL8 STAT1 C1QA CD163 PPBP CXCR5 RNASEH2A LYN LYZ HSPD1 PCNA DNMT1
TG C1QC SERPINC1 FBN2 PTPN11 IGLV7-43 ITGAL CD276 CD38 SERPINH1 SMAD3 SSB HLA-DPB1 ETS1 IGHV3-9 CDR2 TNC SULT2A1 CXCR3 CCNF TLR3 BLTP3A UBTF MMP9 IGHV4-39
UBE2L3 MIF H2AC17 IFNG APCS CD44 CLEC4C H2AC11 SIK1 TNFRSF1A PLOD3 PRDM5 CSF2 IFIH1 TLR2 HNRNPA2B1 SERPINF2 CD55 ABCC6 HBA2 ARHGEF1 CD226 MUC1 SFTPD H2AC14
H2AC7 TSPO H2AZ2 LTF MACROH2A1 H2AB2 MACROH2A2 MIR146A H2AB1 H2AJ H2AC12 FTH1 PADI4 HLA-DQB1 SPP1 TBX21 H2AC8 H2AC4 IFI16 IGHV4-34 FTL S100A8 CXCL13 TSKU LY6E
SLC2A10 SLC15A4 IRAK1 TYK2 MYD88 SELP HPR CHST14 HARS1 PIK3C2A CXCL12 COL5A3 COL2A1 FKBP14 HP CD72 SMAD2 TLR8 WDR11 TGFB2 IFIT1 INS EGR3 POLR3D LY9
B3GALT6 CD180 CR2 BCKDHA F5 SPEG PLAT SIGIRR IL7R NOG LCK BCR CCL18 TRAF1 CXCL9 LCN2 ACAN SMUG1 OAS1 SOD2 SAA1 ELANE AIF1 IL15 TNFRSF11B
NOTCH1 NFKB1 IFNAR2 CTSG PTPRC CCR5 FCGR1A PLOD2 JUN IL23R H2BC26 H2BC18 FCN3 RPP25 H2BC1 H2BC5 H2BC9 MMP2 KNG1 TNFRSF13B MBL2 F12 NCAM1 H2BC7 H2BC4
LOX ENPEP CCR6 STAT3 PEPD IL6R TAC1 TRAF6 VDR CD1C IL13 SNRPC CREM CHI3L1 ENO1 CD83 SH2D1A LAX1 ACP3 OASL TRAC MMP14 PTGS2 XYLT1 HBA1
ESR1 SERPING1 SAMHD1 MMP13 IKZF1 HSPA4 DSG3 RPL7 FGF2 ADAMTS4 CLU CCR7 PLD4 SELL TIMP2 ZBED1 OAS2 LGALS8 NOS3 PF4 NLRP1 VEGFA THY1 COIL HLA-E
APOA1 ELN AQP4 OR13C4 BGN GRIN2A LTA ITGA2 CD59 HSP90AA1 CD244 TNFRSF18 CASP3 XKR6 IL22 SLK PTH CAT PTPN3 CFD ADA CD46 TNFRSF21 IFNAR1 CCL21
ADAMTS2 FOSL2 MASP2 CFB MMP8 GZMB IFI44 ATP12A ATP4A TPO S100A9 RPP38 TFRC PIGA SRC DNASE1L3 CCR2 BMPR2 GAS6 REN CAMK4 CCL3 TMEM39A TLR5 XYLT2
NPS LRRC18 GSTA3 GSTA2 IRF3 GSTA4 HEBP2 INSR PYHIN1 BGLAP CFI TMEM11 IL16 GUSB AIM2 GSTA1 LEP MYDGF RNF112 RPP30 IGHV3-30 CALCA MERTK CARD17P PSORS1C1
PRRC2A COL18A1 FKBP1A SLAMF6 USP6 IFNK PRF1 H3-3B H3-3A CCL13 KLRB1 TNFSF11 GORAB TNFSF12 GATA3 CNTN5 MMP12 CSF1 TRAV38-2DV8 ISG15 PDZK1IP1 SIGLEC1 PARP1 CP GPI
KLRC2 NFKBIA CCL5 H3-7 CFH TF FCER1G RASGRP1 IFNGR1 CCL20 AKT1 FLRT2 HLA-DMA COX5A CAMP AKAP17A B3GAT1 GLB1 CD1D C2 NUMA1 HLA-DQA2 NUCLEOLIN NGF SDC2
PLA2G1B TARS2 ICOS TRIM68 PTGIR ESAM DSG1 WAPL TP53 LMNB1 TPMT STXBP6 SKA2 CAV1 TRH SERPINE1 NAT2 IFNA17 LRRC20 TMEM131L WHR1 TMEM187 OR2H2 LBH OR8D4
VSIG2 DXO SAAL1 MFGE8 NECTIN2 ITGAX PPIB SRRM1 KLHL12 PDGFB UNC93B1 ANXA11 PON1 NELFCD TNFSF10 FCN2 BTLA PLAU CYP21A2 IL18BP IGHV3-43 MTHFR NLRP3 ANKS1A ERV3-1
F13A1 ADAMTS5 TNFRSF12A BPI TNFRSF6B NCF2 SELPLG TGFB3 LAIR1 LILRB1 AGER SMAD7 BTK IFNA21 LILRA5 KLK1 HACL2 FOS ATG5 MNT LAMP1 OR4F29 GAPDH GPR162 ANXA2
NOS2 KLRC1 HSP90AB1 HOXC4 PPP2CA MNDA FLG NBPF10 MTOR IL13RA1 COG2 ZNF423 PDGFRB CSF1R PROCR IL33 ICAM3 DEK MECP2 ALDH18A1 SLAMF1 RASGRP3 VWDE C4B SP1
HERC3 ITGA4 GOLGA4 CASP8 TPM1 IDO1 RNASEH2B PGF THBS1 GSK3B AVP CALD1 LILRA2 IGLV8-61 CCR1 CLEC17A IFNB1 IRF1 MAP4K3 REL ANGPT2 IRF4 COL17A1 S100A12 TRIM49
FLT1 FCN1 CABP2 OR10K1 PROM1 ADAR LPA RAVER2 EXO1 TREM1 TNR H2AC16 H2AC13 H2AC15 RPF1 SLC22A4 IL27RA MAPK8 IGF1 KLRK1 NDUFS3 ADAMTS10 SDC4 DECR1 FLNA
DUT CTSK TNFSF13 ACTB SFPQ MBD4 OSGEPL1 ANKAR WDR75 AKAP19 MFSD6 ASNSD1 NEMP2 CDH11 MARCO UTP14A F7 TSPAN4 RORC TMEM119 RANBP10 MPL ADM SCO1 RPS20
RETN JAZF1 XRCC4 RPL10 NOD2 ITGB1 PEX5L TAFA2 KLHL7 DYNC1I2 CALCR RNASE1 MLN KLKB1 ITGB2 MBP DNTT VIP OR2M3 AIRE CCL19 CXCR2 TNPO3 WIPF2 DDX6
ACTG1 OSM CABIN1 TNIP2 TARS1 DDX19B IL4R OAS3 MASP1 OR10T2 ZNRD2 CSN1S1 PSD3 XXYLT1 CAST CRH CDIP1 KIR2DL1 DNMT3B IL10RA PPIG SCARB2 PDE5A NLE1 PIP4K2C
CDKN2A JAK2 DCLK3 EFEMP2 IFNA2 HMGB2 DKK1 TET3 CD58 CLTA TADA1 SLAMF7 LAIR2 ATF6B CPB1 RAG1 CD36 GRIN2B CENPV MOAP1 SMAD4 SEPTIN2 PXMP4 CXCL16 PPT1
KIR3DL2 IL1R1 NAMPT APOB SSRP1 DIRC1 CDA SEBOX MBTPS1 MCAM BABAM1 METTL16 GAD2 IL21R ZKSCAN5 PTGS1 PPARG VAV1 MATN1 CXCL1 MICA HIF1A SLU7 FCHSD2 CTSS
MYO9B CX3CR1 NR3C1 HLA-G MFAP5 GPX4 BCL2 GSTM1 EGFL7 UCMA CYP2D7 SKA1 VCL HDAC7 F9 SMAD5 CTSC OR6B2 IRAK4 CFHR4 STAT2 PDE4C PRKAR2B FAM78B SF1
ADAMTS17 TES ABCB1 MPIG6B CYP2D6 VSTM1 KLRD1 VCAN EYS GPX1 KIR2DL3 ACTA2 MIR21 SCARB1 RPP40 ICOSLG IL7 ID1 IFI27 PIGG TNFRSF4 ADAMTS3 AICDA HSPA8 HCFC1
HRAS SUV39H2 SERPINA1 STING1 HSPA14 IL23A ESR2 TRIM22 SPAG7 SAMD3 CCL7 TNMD CENPE SNRPD2 SIRPG BMP5 FUT4 IGHV5-51 SAG SAA2 IGKV3-15 LCP2 OAT AXL TRADD
CD8A RARRES2 MSMB CD24 CDHR5 IFNGR2 FBXL20 PSMA4 P3H1 CILP CD163L1 NCR1 CD2 CARD16 YY1 GGT1 RCN1 GPX5 LMOD2 PTBP1 PTK2B TPPP2 CENPQ PRLR KRTAP10-9
IRAK3 THPO AMH CD93 GSTT4 GSTT1 RSPH6A PSIP1 LARS1 CCR3 BBOX1 FADD KRT36 IFIT3 GADD45B ITGB3 HMOX2 NRP1 CD48 CSF3 PTPN2 F2R CCL3L1 BMP1 FMOD
ATP6V1G2 RAG2 ERVW-1 ISG20 AP1M1 GNRH1 CXCL5 SOCS3 H4C3 H4C2 H4C1 H4C6 H4C5 H4C4 H4C12 H4C11 H4C9 H4C8 H4C15 IVL H4C14 IL2RB H4C13 H4C16 PIGN
BCL2L1 GIT1 KLHL27 MYH9 MIOS MED14 CD200R1 BEND3 RSBN1 SKA3 PTMS SERPINB1 IGLC3 CXCR1 IL12B PRG4 SEMA3A IFNLR1 RIGI CFHR1 SARDH PTPA AHSG IL3 HNRNPA1
SH3BGRL3 CMKLR1 PIDD1 APOL1 CENPT COL11A1 PPM1H FCRL4 DEFA3 TCF20 IL6ST HYAL1 TCHH TRBC1 RUNX2 BMP2 FGFR3 IHH SOST ANKH FGFR2 COL9A2 LRP5 SP7 MSX2
SOX9 SLC26A2 BMP7 FGF1 COL9A3 COL10A1 IBSP GDF5 PTHLH FGFR1 COL9A1 MATN3 COL11A2 COL11A2P1 SPARC GLI3 EXT1 COL6A1 FGF23 PTH1R TWIST1 MSX1 TNFRSF11A NCOA1 ASPN
IVD GALNS PHEX SPTA1 ENPP1 SHH FLNB GNAS EXT2 NELL1 LRP6 TRPS1 AMIGO2 MGAM NFATC1 FGF9 WNT1 TRIM47 ARID1B TRPV4 WNT3A BMP6 FGF8 DCSTAMP PTER
CA2 PGRMC1 DLX5 LSS CRTAP MSLNL PAPSS2 ALX4 FGF7 CREG1 HOXD13 FRZB CASR FGF10 GC RAB23 NPR2 CLCN7 NFAT5 MEPE EFNB1 SLC26A5 HAPLN1 BMPR1A IGFBP3
NPPC MRPL49 NDUFB8 AXIN2 SOX5 KL SQSTM1 LEMD3 PPA1 SOX6 OSCAR CCN6 DYNLT1 EXTL2 MGP ARSL KNTC1 SHOX DNAH8 SOSTDC1 TCIRG1 ERAP1 SLC26A3 ACP5 JAG1
SLC2A9 CALM2 LMBR1 RECQL4 ADO PTCH1 CALM3 DLL3 SRY CALM1 PRPS1L1 CYP27B1 FREM1 TYROBP EVC HTRA1 HEBP1 FDPS BMPR1B FGF4 FRAS1 TBX1 OSTM1 MATN4 ATP6V0A2
FGF3 CHST3 EMP1 WDR35 ASPSCR1 IKBKG SNX13 FKBP10 MARK3 MIR4315-2 MIR4315-1 KIF7 HSF4 DMP1 NPY DDR2 CTSB FAM120A TRPV6 ROR2 ADAMTS12 SERPINA2 MNX1 DHODH HFE
WNT10B FRS2 CANT1 LUM CCDC34 BMP3 FREM2 CCL8 HMGA2 NDUFA5 NOTCH2 CRELD2 NOTCH2NLA GJA1 IGFBP5 SRMS ADAMTS7 CCL4 WWP2 RPS6KB2 FST MIA SFRP1 KHDRBS3 FERD3L
PAX1 DHCR7 ZP2 PTGES EXTL1 RBBP9 POSTN MESP2 CCNQ CTSL FGFR4 SDC3 IFITM5 PDE4D GDF7 SLC9B2 FAM20B S100G SST EVX2 TRPV1 ALOX5 IL11RA CMC1 GET4
PSTPIP1 MAPK14 TCF12 HSH2D KLF10 HEMK1 IL32 CREB1 PNP SLC34A1 DLX6 TRAPPC2 LHB CASP9 TSSK4 OGN LFNG SFRP4 CKM WNT9A DSPP VCP ATF2 HPRT1 WNT16
SLC22A12 SLC34A3 KLK8 SLC22A11 MITF VPREB1 SLC51A PRKAR1A RUNX1 DYM MECOM AR RELB THBS3 FBXW4 CEACAM8 EVC2 HDAC4 SIRT1 NECTIN4 ARSD EXTL3 SP9 IL11 CYP3A4
SLC26A4 LAP3 SLC26A11 SLC7A11 SLC26A7 SMOC1 IRF6 PTGER4 MAPK11 MYRF FOSL1 MAPK3 SBDS SLC35D1 DLX1 FGFRL1 HRH2 ADAMTS20 MAF PLS3 TP63 CYP19A1 KREMEN1 HES7 SERPINF1
NKX3-2 WRN PTPRN2 TIMP3 WRNIP1 RALA MED12 TMEM38B GCM2 PDE4A LRP4 TBX4 OFD1 SHBG DCAF7 CYP2R1 CST3 IDS LIF HAS1 MATK HOXD12 BAX EPHA4 ADCY2
ACRV1 UMOD ANKLE2 P2RX7 POLR1F PADI2 ADAMTS1 CYP24A1 FAM3C TRPC3 CHPF ABCG2 ENPP2 HOPX AFF3 SETD1A CHRD OLIG3 HMX2 CCL4L1 SETD2 AVPR2 FAM20C APPL1 FGF18
SNX10 NEK1 SPRY1 TRPV5 LCA10 HSPB7 LPIN2 TBPL1 ADGRE5 PLA2G2A JAK1 TINAGL1 ACP1 MARK2 CLCN5 COL6A4P1 CACNA1C CCL4L2 TK1 SLC2A6 C1QTNF3 VAT1 SON IARS1 SLC4A2
POR NDEL1 ATP6V0A1 SLC26A8 GHRL NUP205 HAS2 ADAMTS9 LEF1 SLC26A6 CDON CXCL6 ADAM15 EGFL6 DHFR PRPSAP1 TBCA CER1 SH3BP2 NF1 SEM1 ADAM17 BEST1 F2RL1 GSTM2
LIG3 C3orf18 B4GALT6 CTSD CKAP5 NCF1 MAPKAPK3 ITGAV SH3BP5 SLC17A1 HAND2 RPS19 TACR1 JAK3 CYP51A1 FZR1 CARD8 ENPP3 EHF GBA1 PSTPIP2 HSPA1L WNT7A TTR ANKLE1
GHR IGF1R HSD11B1 FSTL1 PIK3R2 IGHA1 AHR IL20RA MATR3 ADAMTS14 HIP1 CBL LDLR LCTL TNFRSF25 CSK GNPTAB EIF2AK3 IL34 GALNT3 IGFBP2 SP6 GAS1 MMP7 WIF1
TCF3 TMTC1 PRKCQ GOT1 MRO NDUFB9 GOT2 A1BG MANF MAP2K3 HOXA4 ST7 LILRA1 EGR1 SUMF2 CUL4B CYP2C9 EN1 ANXA1 FREM3 ABCC9 XPNPEP1 CA10 NR0B1 SLC12A3
CHST2 RGS10 KIF5A TNFAIP6 NCF1C C5 MMP16 GALNT5 CRIM1 ARHGDIA PRELP SLC26A1 WNT2 FICD PSMD13 BSG NPTXR BCS1L ZNF384 KIF22 DOK7 VTCN1 LEPR CXCL2 PRPS1
C17orf67 TNNT3 UTP15 AMELY CACNA1F GGT2P ZBTB40 PLA2G4A FBLN1 GREM1 MMEL1 WNT5A HIVEP3 STEAP4 PLAA HOXD1 PJA1 RBPJ RELA MMP10 BBX ZNF658 ZNF658B HOXD11 ATF4
LRCH1 IL18RAP ONECUT3 TNFRSF14 LCT GGH PLA2G10 BPNT2 VIL1 TLR1 ERAP2 IAPP CALB1 BCAN YIPF1 DDX11L8 DDX11 TULP4 RGPD1 UGDH AMBP RUNX3 HOXA13 ANTXR2 ITIH1
DLK2 CNR1 GPANK1 PTCH2 CXCL3 BSND SRP9P1 SRP9 SAA4 APRT FPR2 BIN2 ITIH4 UBE2K EDARADD COG5 CLCN3 GPC1 NUBP2 RAPSN LAPTM5 PADI3 SUFU ATRNL1 SALL1
CCN4 SRR NAA25 STRC STRCP1 PPARA RAP1A SMURF1 OR2Y1 WWP1 FGF19 MVK GNA15 PER1 CARMIL1 SIGLEC15 FUZ MMP25 ANGPT1 CX3CL1 SMR3A PITX1 S1PR1 GHRH TFEC
PADI1 SMPD3 NDUFA2 SLC17A3 MRI1 CD47 ERCC6 PGAM2 EIF6 NUBP1 VWA2 LOC102724852 COL12A1 GPR22 FYN DYNC2H1 ADAM28 SLC11A1 APOE HPX P3H4 TGM4 CD200 EFNA4 IDUA
DOCK3 PAX9 BMP2K PCLAF MCM8 GNA11 CEBPB TWIST2 EGFL8 CIITA HMOX1 GNG8 SF3B4 CCDC154 THSD7A ADAMTS16 NT5E ADAM12 WLS NFKBIE MEF2C ADGRL4 FOXM1 HLA-DPA1 HSD11B2
P3H2 KIF27 SLC16A9 THBS2 HTN3 P4HB NOL3 CACNA2D2 TBX5 AMELX COL26A1 LPL TOP3A IKBKB MEGF8 SLC35B2 ICAM2 ISOC1 NME8 SOD1 CA1 EDIL3 LTBR ATIC PPIA
KRT86 CHI3L2 RAD21 MB LGALS3 CLEC4A MARS2 CD53 LTBP2 SPAM1 PLEKHO1 ZNF410 MCF2L ACTG2 DUS4L TXN STAT6 MAZ

Set: connective tissue disease
A musculoskeletal system disease that affects tissues such as skin, tendons, and cartilage. (Human Disease Ontology, DOID_65)
